Relations of Homo sapiens CCDC184 in curated interaction databases, through Pathway Commons

CCDC184 interacts with ANKS1A (BioGRID) [PMID 32296183]; CHRM3 (IntAct/BioGRID) [PMID 28298427]; CUL5 (IntAct/BioGRID) [PMID 21145461]; GPANK1 (IntAct/BioGRID) [PMID 25416956, 32296183]; IL16 (IntAct/BioGRID) [PMID 32296183]; NTAQ1 (IntAct/BioGRID) [PMID 25416956]; PBLD (IntAct/BioGRID) [PMID 25416956, 32296183]; PIN1 (IntAct/BioGRID) [PMID 25416956, 32296183]; PPP1R13B (IntAct/BioGRID) [PMID 25416956]; RPL9 (IntAct/BioGRID) [PMID 25416956, 32296183]; RPL9P7 (IntAct/BioGRID) [PMID 25416956, 32296183]; RPL9P8 (IntAct/BioGRID) [PMID 25416956, 32296183]; STX11 (IntAct/BioGRID) [PMID 25416956, 32296183]; TRAF3 (IntAct/BioGRID) [PMID 32296183]; TRAF5 (IntAct/BioGRID) [PMID 25416956, 32296183].